PIP(18:2(9Z,12Z)/18:2(9Z,12Z))
Homo sapiens, Harmonizome dataset HMDB Metabolites of Enzymes

Link: http://www.hmdb.ca/metabolites/HMDB09987
Set type: metabolite
Association: protein-metabolite associations by manual literature curation
Measurement: association by literature curation

Genes (80):
PIGG PLCH1 PIGW ATP8B1 PIGS ATP8A1 PIGZ PIGX PLEKHA8 ATP11B PLCZ1 PIGO PITPNC1 ATP8A2 PLCB4 PIK3CB PIGN PITPNM1 PLCE1 PIP4P1 PIK3CD ATP10D PLCXD2 INPP5D PLCG2
PIGQ PLCH2 PIGL PITPNA PLCB3 PIGB PIGF PIGC PLTP PITPNM3 PIGM PIGU PLCG1 ATP10A PIGA ATP8B2 PLCD1 PLSCR1 PLCD4 ACAP1 ASAP1 PIK3C3 PLCB2 ATP11A PLCB1
PLSCR4 PLCXD1 PISD INPPL1 PIGH ATP8B3 PTDSS2 PITPNB ATP11C PLCD3 PIGT PTEN PLCXD3 CAVIN2 ATP9A PIK3CG PREX1 ATP10B PLA1A PIGY PLSCR2 PLSCR3 PITPNM2 ATP8B4 PIP4P2
PIK3CA TPTE2 PLSCR5 PTDSS1 PIGV
